Organism: Rattus norvegicus
Source: Gene Ontology annotations
Aspect: biological process
Evidence codes: IBA biological aspect of ancestor; IDA direct assay; IEA electronic annotation; IMP mutant phenotype; ISO sequence orthology; ISS sequence or structural similarity

Genes annotated directly (15):
- Bok (BCL2 family apoptosis regulator BOK): involved in, IBA; IEA; ISO
- Sfn (stratifin): involved in, ISO
- Pmaip1 (phorbol-12-myristate-13-acetate-induced protein 1): acts upstream of or within, ISO | involved in, IEA; ISO
- Bak1 (BCL2-antagonist/killer 1): involved in, IMP PMID:18252800; IEA; ISO
- Smad3 (SMAD family member 3): involved in, IMP PMID:11839804
- Cck (cholecystokinin): involved in, IDA PMID:11964411
- Mapk9 (mitogen-activated protein kinase 9): involved in, IMP PMID:15504737
- Bcl2l1 (Bcl2-like 1): acts upstream of or within, ISO | involved in, IBA; ISO
- Bcl2 (BCL2, apoptosis regulator): involved in, IBA; ISO; ISS PMID:9843949
- Bbc3 (Bcl-2 binding component 3): involved in, IBA; ISO
- Bid (BH3 interacting domain death agonist): acts upstream of or within, ISO | involved in, IDA PMID:18252800; IEA; ISO
- Ggct (gamma-glutamyl cyclotransferase): involved in, IEA; ISO
- Bax (BCL2 associated X, apoptosis regulator): acts upstream of or within, ISO | involved in, IDA PMID:10724126; IBA; IEA; ISO
- Jun (Jun proto-oncogene, AP-1 transcription factor subunit): involved in, IMP PMID:11301023
- Casp2 (caspase 2): involved in, ISO

Genes annotated directly: acts upstream of or within, ISO (6):
Atp7a, Timm50, Tp73, Bad, Tp53, Sod2

Genes annotated directly: involved in, IBA (4):
- Bcl2a1 (BCL2-related protein A1)
- Bcl2l10 (Bcl2-like 10)
- Bcl2l2 (Bcl2-like 2)
- Mcl1 (MCL1 apoptosis regulator, BCL2 family member)

GO term: release of cytochrome c from mitochondria
The process that results in the movement of cytochrome c from the mitochondrial intermembrane space into the cytosol, which is part of the apoptotic signaling pathway and leads to caspase activation.
Identifier: GO:0001836
Parent terms: is a apoptotic mitochondrial changes; part of apoptotic signaling pathway
